Organism: Homo sapiens
Source: Probes & Drugs

Targets (4):
- MAPK11 (mitogen-activated protein kinase 11): cellular pActivity 6.7
- MAPK12 (mitogen-activated protein kinase 12): cellular pActivity 6.7
- MAPK13 (mitogen-activated protein kinase 13): cellular pActivity 6.7
- MAPK14 (mitogen-activated protein kinase 14): cellular pActivity 6.7

Compound: Cephalotaxine
